Gene list: Distomatosis
Species: Homo sapiens
Database: Enrichr library Rare Diseases AutoRIF ARCHS4 Predictions
Set type: genes associated with a disease
Resource: https://amp.pharm.mssm.edu/geneshot/

Genes (200):
OSCAR, ICAM1, RAB7B, SPSB1, USP12, SQOR, METRNL, LGALS9, LAPTM5, DHX58, MVP, SLC43A3, PLEKHM2, OGFR, GAA, STX11, DRAM1, CTSB, SPI1, CEBPB, ACOD1, IL1B, GPR132, GBP2, CAPZB,
TRIP10, RELB, NFKB1, PLEKHO1, CD274, IFI30, CCRL2, IL27, NPL, AMPD3, LITAF, MMP9, CCR1, LILRB2, NR1H3, MOB3C, AP5B1, CXCL16, RHOG, PPP1R18, OSGIN1, CCL3L3, TYMP, IRF5, CXCL3,
ACP5, CTSH, HELZ2, IER3, MSC, NIPAL4, SLAMF1, CD4, ELL, SBNO2, IL10RA, ISY1-RAB43, CSF1R, TMEM127, ARAP1, OASL, TRIM25, PLAUR, MYO9B, STAB1, PLEKHO2, IFNGR2, PSAP, MAPKAPK2, FURIN,
RAB35, CYBA, PI4K2B, MGAT1, PIK3AP1, TLR2, ABCD1, DUSP5, PIK3R5, ARHGAP31, NECTIN2, SOD2, HCK, SDF4, PPIF, EMILIN2, FLVCR2, LAMP1, VASP, MAN2B1, CLCF1, RAB20, TOM1, PILRA, WDR1,
TAP1, KCNN4, TNF, IL1RN, ACP2, TNFSF9, PARP12, ATF5, NINJ1, SLC15A3, SIRPA, ARHGEF11, RNASE1, NFKB2, XXBAC-BPG116M5.17, NFKBIE, VSIG4, CTSL, RIPK1, SPHK1, C3AR1, IL13RA1, PTPN1, UNC93B1, SLC2A6,
SOCS1, FTL, ZC3H12A, FOSL2, NCF2, CYP27A1, PML, PRKCD, GRAMD1A, ACSL1, FTH1, PIM3, LACTB, IL15RA, MAP2K3, ELF4, TYROBP, GRN, GM2A, LILRB5, INSIG1, EPOP, GNAI2, CAPG, ADORA2A,
CTSZ, BCL3, SOCS3, CH507-9B2.1, TCIRG1, LAP3, LILRB1, TNFRSF1B, SIGLEC1, ZDHHC5, CTSD, FOLR2, TRAF1, CHMP4B, TICAM1, STK40, RAPGEF1, RAB5C, C1QA, CD40, SLAMF7, FCGRT, NPC2, TNFAIP2, CD14,
TMBIM1, LHFPL2, LGMN, LILRB4, ZNFX1, CCR5, HEXB, EHD1, PFKFB3, SRC, IRAK2, MMP19, NUCB1, CD163, GRINA, CD68, TNIP1, RNF19B, TNFRSF14, CREG1, GPR84, SLC43A2, C1QC, HLA-A, SIGLEC9
